Organism: Macaca mulatta
Source: Gene Ontology annotations
Aspect: molecular function
Evidence codes: IBA biological aspect of ancestor; IEA electronic annotation

Genes annotated directly (5):
- HAT1: enables, IBA
- ING3 (inhibitor of growth family member 3): contributes to, IEA
- USP22 (ubiquitin specific peptidase 22): contributes to, IEA
- KAT7: enables, IBA; IEA
- NAA40 (N-alpha-acetyltransferase 40, NatD catalytic subunit): enables, IBA; IEA

Genes annotated directly: enables, IEA (5):
ATF2, EP300, KAT5, KAT8, NAA50

Further genes annotated to more specific terms (7):
- JADE1 (jade family PHD finger 1)
- BRPF3 (bromodomain and PHD finger containing 3)
- BRD1 (bromodomain containing 1)
- ING4 (inhibitor of growth family member 4)
- MEAF6 (MYST/Esa1 associated factor 6)
- BRPF1 (bromodomain and PHD finger containing 1)
- KAT6A

GO term: histone H4 acetyltransferase activity
Catalysis of the reaction: acetyl-CoA + histone H4 = CoA + acetyl-histone H4.
Identifier: GO:0010485
Synonyms: H4 histone acetylase activity; H4 histone acetyltransferase activity
Parent terms: is a histone acetyltransferase activity
Child terms with annotated genes: histone H4K5 acetyltransferase activity (10); histone H4K8 acetyltransferase activity (10); histone H4K12 acetyltransferase activity (10); histone H4K16 acetyltransferase activity (4)
